Transcription factor: HOXA6 (homeobox A6)
Species: Homo sapiens
Database: ChEA3 tissue library, hematopoietic
Content: genes co-expressed with the factor in samples of this tissue

Co-expressed genes (300):
HOXA5, HOXA9, HOXA10, NKX2-3, AC055876.1, FOSB, VIM, MYO15B, OSBPL5, HOXB3, JUN, JUND, BAHCC1, TP53INP2, HOXA11, RNF220, PRDM8, MYADM, CARD9, STAC3, SIRPB3P, COL9A2, GOLGA8N, SLC25A47P1, SLC38A10,
PARVG, RP11-578F21.10, TBC1D9B, PPP1R15A, INPPL1, HOMER3, HDAC10, COL4A5, ARHGAP4, RP11-1212A22.1, HOXA3, CCL23, AHNAK, MEF2D, RP3-431A14.4, CICP14, CHPF2, ATP8B4, SLC75A1, ARHGAP33, MBNL1, AK2, FOXC1, KLF6, AIFM3,
ACADVL, LTB4R2, CAT, MYO18A, PKD1P1, RP11-958N24.1, LRCH4, DMXL2, OS9, CH507-42P11.8, MAN2B1, FLT3, FOSL2, KRT17P2, BRD2, SF1, CFD, CPXM1, ESYT2, FOS, TP53I13, RFX8, FIGNL2, CLEC11A, MCL1,
PBX3, RGL2, ETS2, AKT1, RALGDS, LENG8, CACNA2D4, CTSG, ELF4, GOLGA8M, MACROH2A1, CT45A5, RHPN1, KRT17P6, RPL26, HNRNPL, PIWIL4, CLIP2, CNTROB, RPS24, PI4KA, CCDC88B, SSH3, ACTR1B, MARCKSL1P1,
SPNS2, CLCN7, VSIR, RPL10A, CSRNP1, ANAPC2, LVRN, SRGN, MIDN, DPP7, RP11-488L18.4, PLXNB2, RPL12, WASH5P, SLC26A1, MLLT6, SLC6A3, FLNA, ARTN, KLF4, SUN2, DDX39B, ANXA1, KDM5C, PLXNB1,
USP20, H1-10, HTR7, EWSR1, NR1I2, HOXA4, AC097523.3, HOXB4, MICAL1, ATG16L2, BMI1, TEPSIN, IER2, RXFP2, COX6CP3, ADGRB2, RP11-265G8.3, SRRM2, MSI2, FBRS, TUBGCP6, RP11-1180F24.1, SUGP2, TRBV8-2, NPEPL1,
ACIN1, ACAP3, RP11-26F2.2, TSC22D3, EMB, PARP10, DUSP10, PER1, AP5B1, MBD6, TNRC18, PRL, DGKZ, GNA15, CHD3, DOCK2, IRX5, PBXIP1, RP1-20I3.3, PLD3, ITGA7, ATP5PDP3, HSH2D, LMNA, RTP5,
ARHGEF40, KCNAB2, MAP1LC3A, PCSK4, FUT4, ARHGEF2, NEURL4, RP11-578F21.6, RPS6KA4, FGF10, AGT, ADGRE5, RASGRP2, DNM1P32, FES, CLASRP, ZNF219, ARHGEF1, SERTAD2, PCGF3, AKAP17A, STING1, ARMC12, RNASE2, KB-1572G7.5,
PLPP7, MBOAT7, CCNL1, KMT2D, GOLGA8B, GRK2, SPATA2L, FRAT1, TRA2B, ARHGAP45, DLG4, ZDHHC8, RP4-673D20.4, NUFIP2, P2RY4, ZNF316, PIEZO1, NUMA1, DUSP1, ZNF185, TRDV2, AF011889.5, RP11-423E7.1, NCKAP1L, SRSF5,
APOC4-APOC2, MAN2C1, INTS1, BRINP2, KLF13, PKD1P5, MYO1G, TMEM259, GAA, JUNB, H3-3B, TRIB1, RP4-816N1.8, MEGF6, PCED1A, BLTP2, RUNX1, TGOLN2, ATF6B, SPN, STAT6, DLL1, STK11IP, SNRNP70, NOP9,
KRT17P1, RP11-201K10.3, LPL, PTGER4, RAB44, ZNF768, C11orf21, GOLGA2P3Y, KLHL15, MAPK8IP3, ZXDC, GMIP, CTC-471F3.5, MTA1, GTPBP6, SLC38A12, FSCN2, IRS2, DDX17, JADE2, PLCB2, CT45A3, NUP210, CPSF1, ZNF503,
MATN4, MXD4, GOLGA8J, GAL3ST2, AC093162.5, PNPLA2, PIK3R1, IGLVIVOR22-2, ARPC4-TTLL3, SYNGAP1, TPP1, RPS4X, RP5-966M1.6, MID1IP1, PDCD1, STX16, RING1, PRSS57, CBX4, NCOR2, MOB2, KLF2, LIMD2, ATXN7L3, TELO2
